Organism: Homo sapiens
Source: Enrichr library PFOCR Pathways 2023
Set type: genes read from a pathway figure of a published paper
Resource: https://pfocr.wikipathways.org/

Genes (17):
- SHMT2 (serine hydroxymethyltransferase 2)
- GCAT (glycine C-acetyltransferase)
- AMDHD1 (amidohydrolase domain containing 1)
- AFMID (arylformamidase)
- UROC1 (urocanate hydratase 1)
- GLDC (glycine decarboxylase)
- TDO2 (tryptophan 2,3-dioxygenase)
- MTHFD1L (methylenetetrahydrofolate dehydrogenase (NADP+ dependent) 1 like)
- NAT1 (N-acetyltransferase 1)
- FTCD (formimidoyltransferase cyclodeaminase)
- ADH5 (alcohol dehydrogenase 5 (class III), chi polypeptide)
- MTHFD2 (methylenetetrahydrofolate dehydrogenase (NADP+ dependent) 2, methenyltetrahydrofolate cyclohydrolase)
- NAT2 (N-acetyltransferase 2)
- MTHFD1 (methylenetetrahydrofolate dehydrogenase, cyclohydrolase and formyltetrahydrofolate synthetase 1)
- HAL (histidine ammonia-lyase)
- QDPR (quinoid dihydropteridine reductase)
- SHMT1 (serine hydroxymethyltransferase 1)

Gene set: PMC7039202 F2
Study: PMC7039202
